Gene set: L-amino acid transmembrane transporter activity (GO:0015179)
Species: Danio rerio
Database: FishEnrichr library GO Molecular Function 2018
Set type: genes annotated to a Gene Ontology molecular function

Genes (47):
ctns, si:ch73-352p4, si:dkeyp-120h9, slc17a6a, slc17a6b, slc17a7a, slc17a7b, slc17a8, slc25a12, slc25a13, slc25a15a, slc25a15b, slc25a18, slc25a22a, slc25a22b, slc25a38a, slc25a38b, slc25a55a, slc25a55b, slc38a3a, slc38a3b, slc38a5a, slc38a5b, slc38a7, slc3a1,
slc43a1a, slc43a1b, slc43a2a, slc43a2b, slc66a1, slc6a9, slc7a10a, slc7a10b, slc7a11, slc7a1a, slc7a1b, slc7a2, slc7a3a, slc7a3b, slc7a5, slc7a6, slc7a7, slc7a8b, slc7a9, tmem44, zgc:175280, zmp:0000001267
